# tRNA (guanine-N7)-methylation

Organism: Bos taurus
Source: Gene Ontology annotations
Aspect: biological process
Evidence codes: IEA electronic annotation; ISS sequence or structural similarity

The process whereby a guanine in a tRNA is methylated at the N7 position of guanine.

Genes annotated directly (2):
- METTL1 (methyltransferase 1, tRNA methylguanosine): involved in, IEA; ISS
- WDR4 (WD repeat domain 4): involved in, ISS; IEA

Identifier: GO:0106004
Parent terms: is a tRNA methylation; is a RNA (guanine-N7)-methylation
